Organism: Homo sapiens
Source: Harmonizome dataset DisGeNET Gene-Disease Associations
Set type: disease
Association: gene-disease associations curated from genetic association studies
Measurement: genetic association by data aggregation from genome-wide association and other genetic association studies

Genes (86):
ABCB1, ABCG2, ABL1, ARHGEF1, ASRGL1, ASXL1, AURKB, BCL2, BCL2L11, BCOR, BCR, CALR, CBL, CCR7, CD14, CD34, CD6, CDKN1C, CDKN2B, CEP170B, CEP43, CNTNAP1, CPOX, CRTC1, CSF3,
CSF3R, CTNNB1, CUX1, DHX29, DNER, DNMT3A, EBP, ESPL1, ETV6, EZH2, FANCB, FLT1, FLT3, FLT4, FOXP1, GPX3, GSTM1, GSTT1, IDH1, IDH2, IKZF1, IL3, INPP5D, JAK2, JARID2,
KDR, KMT2A, KRT20, LBR, MAML2, MAPK8, MECOM, MMP14, MMP2, MPL, MS4A1, MYH11, NPM1, NRAS, PER1, PRSS27, PTPA, PTPN11, RARS1, RET, RUNX1, SCT, SEMA3A, SEPTIN2, SEPTIN6,
SETBP1, SF3B1, SOAT1, SOX7, TBC1D9, TBX22, TET2, THPO, TP53, U2AF1, VEGFA

Gene set: Secondary Acute Myeloid Leukemia
Link: https://www.disgenet.org/browser/0/1/0/C0280449
